Gene group: Fucosyltransferases (FUT)
Species: Homo sapiens
Database: HGNC gene groups
Description: A fucosyltransferase is an enzyme that transfers an L- fucose sugar from a GDP-fucose ( guanosine diphosphate -fucose) donor substrate to an acceptor substrate. The acceptor substrate can be another sugar such as the transfer of a fucose to a core GlcNAc ( N-acetylglucosamine ) sugar as in the case of N-linked glycosylation, or to a protein, as in the case of O -linked glycosylation produced by O -fucosyltransferase. There are various fucosyltransferases in mammals, the vast majority of which, are located in the Golgi apparatus. The O -fucosyltransferases have recently been shown to localize to the endoplasmic reticulum (ER).  Some of the proteins in this group are responsible for the molecular basis of the blood group antigens, surface markers on the outside of the red blood cell membrane. Most of these markers are proteins, but some are carbohydrates attached to lipids or proteins. Galactoside 3(4)-L-fucosyltransferase ( EC 2.4.1.65 ) belongs to the Lewis blood group system and is associated with Le(a/b) antigen.
Identifier: HGNC group 434
Parent terms: subgroup of Glycosyltransferases

Members (13):
- FUT4 (fucosyltransferase 4)
- FUT8 (fucosyltransferase 8)
- POFUT2 (protein O-fucosyltransferase 2)
- POFUT1 (protein O-fucosyltransferase 1)
- FUT7 (fucosyltransferase 7)
- FUT2 (fucosyltransferase 2 (H blood group))
- FUT3 (fucosyltransferase 3 (Lewis blood group))
- FUT6 (fucosyltransferase 6)
- FUT9 (fucosyltransferase 9)
- POFUT4 (protein O-fucosyltransferase 4)
- FUT1 (fucosyltransferase 1 (H blood group))
- FUT5 (fucosyltransferase 5)
- POFUT3 (protein O-fucosyltransferase 3)
